branching involved in salivary gland morphogenesis (GO:0060445)
Homo sapiens, miEAA, GO Annotations indirect mature

microRNAs (4):
hsa-miR-1-3p, hsa-miR-125b-5p, hsa-miR-186-5p, hsa-miR-19b-1-5p
